Gene list: CINP
Species: Homo sapiens
Database: Harmonizome dataset Pathway Commons Protein-Protein Interactions
Description: cyclin-dependent kinase 2 interacting protein. The protein encoded by this gene is reported to be a component of the DNA replication complex as well as a genome-maintenance protein. It may interact with proteins important for replication initiation and has been shown to bind chromatin at the G1 phase of the cell cycle and dissociate from chromatin with replication initiation. It may also serve to regulate checkpoint signaling as part of the DNA damage response. [provided by RefSeq, Jul 2013] (NCBI Entrez Gene Database, 51550)
Link: http://www.ncbi.nlm.nih.gov/gene/51550
Set type: interacting protein
Association: protein-protein associations from low-throughput or high-throughput protein-protein interaction data
Measurement: association by data aggregation

Genes (5):
- APP (amyloid beta precursor protein)
- ATR (ATR checkpoint kinase)
- ATRIP (ATR interacting protein)
- HNRNPD (heterogeneous nuclear ribonucleoprotein D)
- IFT38 (intraflagellar transport 38)
